kidney cell
Danio rerio, Alliance of Genome Resources curated wild-type expression

Cell that is part of the kidney.

Identifier: ZFA:0009389
Parent terms: is a somatic cell; part of kidney
Child terms with annotated genes: kidney epithelial cell (2)
Aspect: zebrafish anatomy

Genes expressed here (5):
- prf1.1 (perforin 1.1): (Adult, RT-PCR) PMID:26087843
- prf1.2 (perforin 1.2): (Adult, RT-PCR) PMID:26087843
- prf1.3 (perforin 1.3): (Adult, RT-PCR) PMID:26087843
- prf1.5 (perforin 1.5): (Adult, RT-PCR) PMID:26087843
- prf1.6 (perforin 1.6): (Adult, RT-PCR) PMID:26087843

Further genes annotated to more specific terms (2):
cdh17, cldn3c
